PMC5368188 F5
Homo sapiens, Enrichr library PFOCR Pathways 2023

Study: PMC5368188
Set type: genes read from a pathway figure of a published paper
Resource: https://pfocr.wikipathways.org/

Genes (28):
- MYC (MYC proto-oncogene, bHLH transcription factor)
- CCND3 (cyclin D3)
- PPAT (phosphoribosyl pyrophosphate amidotransferase)
- RICTOR (RPTOR independent companion of MTOR complex 2)
- PAICS (phosphoribosylaminoimidazole carboxylase and phosphoribosylaminoimidazolesuccinocarboxamide synthase)
- CCND2 (cyclin D2)
- ATPAF1 (ATP synthase mitochondrial F1 complex assembly factor 1)
- IGF2BP2 (insulin like growth factor 2 mRNA binding protein 2)
- CDK6 (cyclin dependent kinase 6)
- HMGA2 (high mobility group AT-hook 2)
- CRY2 (cryptochrome circadian regulator 2)
- AKT2 (AKT serine/threonine kinase 2)
- TK1 (thymidine kinase 1)
- LIN28A (lin-28 RNA binding posttranscriptional regulator A)
- LIN28B (lin-28 RNA binding posttranscriptional regulator B)
- TUT4 (terminal uridylyl transferase 4)
- CCNB1 (cyclin B1)
- CCNA2 (cyclin A2)
- DHFR (dihydrofolate reductase)
- IRS2 (insulin receptor substrate 2)
- AK2 (adenylate kinase 2)
- CS (citrate synthase)
- CCND1 (cyclin D1)
- CDC25A (cell division cycle 25A)
- CCNB1-PS
- PIK3IP1 (phosphoinositide-3-kinase interacting protein 1)
- TSC1 (TSC complex subunit 1)
- INSR (insulin receptor)
